spinal cord (part 6 of 13)
Mus musculus, Alliance of Genome Resources curated wild-type expression

Identifier: EMAPA:17577
Parent terms: part of central nervous system
Child terms with annotated genes: spinal cord floor plate (170); spinal cord lateral wall (1564); spinal cord roof plate (63); tail spinal cord (23); spinal cord meninges (141); spinal cord lumen (5); spinal cord central canal (38); spinal cord ependymal layer (7); spinal cord gray matter (279); spinal cord vascular element (22); spinal cord white matter (102); spinal cord region (164); cauda equina (4); spinal cord column (14)
Aspect: anatomical structure
Further genes annotated only to more specific terms: 707

Genes expressed here, continued:
- Polb: (TS23, RNA in situ) PMID:21267068
- Epha2: (TS28, RNA in situ) PMID:16602821; (TS23, RNA in situ) PMID:16602821
- Nras: (TS28, RNA in situ) PMID:16602821; (TS23, RNA in situ) PMID:16602821; 1 more
- Iqsec3: (TS23, RNA in situ) PMID:21267068; (TS28, knock-in reporter) PMID:24194600
- Fzd7: (TS22, RNA in situ) PMID:14681479; (TS23, RNA in situ) PMID:21267068
- Col9a3: (TS28, RNA in situ) PMID:16602821; (TS23, RNA in situ) PMID:16602821
- Mlc1: (TS28, knock-in reporter) PMID:24194600
- Map3k2: (TS28, RNA in situ) PMID:16602821; (TS23, RNA in situ) PMID:16602821; 1 more
- 1700128F08Rik: (TS27, RNA in situ) PMID:16033648; (TS21, RNA in situ) PMID:16033648
- Megf11: (TS20, RT-PCR) PMID:19915564
- Msx3: (TS20, RNA in situ) PMID:8887328; (TS21, RNA in situ) PMID:15618518
- Cbs: (TS20, RNA in situ) PMID:12588964; (TS22, RNA in situ) PMID:14681479; 1 more
- Hace1: (TS23, RNA in situ) PMID:16602821; (TS28, RNA in situ) PMID:16602821
- Cyp19a1: (TS28, RNA in situ) PMID:16602821; (TS23, RNA in situ) PMID:16602821
- Stk11: (TS23, RNA in situ) PMID:10381580
- Phc1: (TS21, RNA in situ) PMID:15618518; (TS21, RNA in situ) PMID:10653359; 2 more
- Tcf7l2: (TS22, RNA in situ) PMID:14681479; (TS22, RNA in situ) PMID:17953485; 7 more
- Eif2b5 (eukaryotic translation initiation factor 2B, subunit 5 epsilon): (TS28, RNA in situ) PMID:16602821; (TS23, RNA in situ) PMID:16602821
- Bcl2l2: (TS28, RT-PCR); (TS28, RNA in situ) PMID:16602821; 1 more
- Suclg1: (TS22, RNA in situ) PMID:14681479; (TS22, RNA in situ) PMID:17626619
- Pign: (TS28, RNA in situ) PMID:16602821; (TS23, RNA in situ) PMID:16602821
- Optn (optineurin): (TS22, RNA in situ) PMID:17953485; (TS22, RNA in situ) PMID:14681479
- Unc5cl: (TS28, RNA in situ) PMID:16602821; (TS23, RNA in situ) PMID:16602821
- Prkar2a: (TS28, RT-PCR)
- Csrp2: (TS21, RNA in situ) PMID:11748300; (TS21, RNA in situ) PMID:15618518; 1 more
- Brinp3: (TS23, RNA in situ) PMID:21267068
- Htr5a: (TS28, RNA in situ) PMID:16602821; (TS23, RNA in situ) PMID:16602821; 1 more
- Slc22a4: (TS23, RNA in situ) PMID:21267068
- Adarb1: (TS28, RNA in situ) PMID:16602821; (TS23, RNA in situ) PMID:16602821
- Dmtn: (TS23, RNA in situ) PMID:16602821; (TS23, RNA in situ) PMID:21267068; 1 more
- Tfap2b: (TS21, RNA in situ) PMID:15618518; (TS21, RNA in situ) PMID:18635823; 5 more
- Kif3b: (TS20, RNA in situ) PMID:11331403
- Prkch: (TS28, RT-PCR)
- Rbl2: (TS28, knock-in reporter) PMID:24194600
- Plxnc1: (TS20, RNA in situ) PMID:11683995; (TS23, RNA in situ) PMID:16602821; 3 more
- Klf10: (TS23, RNA in situ) PMID:16602821; (TS28, RNA in situ) PMID:16602821
- Agtr1a: (TS28, RNA in situ) PMID:16602821; (TS23, RNA in situ) PMID:16602821
- Cthrc1: (TS20, immunohistochemistry) PMID:16678498
- Dlg1: (TS22, knock-in reporter) PMID:11238884; (TS28, northern) PMID:18618587; 2 more
- Mfsd2a: (TS23, RNA in situ) PMID:21267068
- Alg10: (TS28, knock-in reporter) PMID:24194600
- Rab23: (TS23, RNA in situ) PMID:16602821; (TS28, RNA in situ) PMID:16602821; 1 more
- Fars2: (TS22, RNA in situ) PMID:14681479
- Erdr1x: (TS28, RNA in situ) PMID:16602821; (TS23, RNA in situ) PMID:16602821
- Spcs1: (TS22, RNA in situ) PMID:14681479
- Hyls1: (TS23, RNA in situ) PMID:15843405; (TS20, RNA in situ) PMID:15843405
- Ppp1r14b: (TS22, RNA in situ) PMID:8670283; (TS24, immunohistochemistry) PMID:15083373; 1 more
- Tnfrsf21: (TS23, RNA in situ) PMID:21267068
- Daglb (diacylglycerol lipase, beta): (TS23, RNA in situ) PMID:21267068
- Hspb3 (heat shock protein family B (small) member 3): (TS28, knock-in reporter) PMID:24194600; (TS21, immunohistochemistry) PMID:27567740; 1 more
- Ebf1: (TS27, RNA in situ) PMID:15618518; (TS21, RNA in situ) PMID:15618518; 4 more
- Pfkl: (TS22, RNA in situ) PMID:17626619; (TS22, RNA in situ) PMID:12466854; 1 more
- Resp18: (TS28, RT-PCR) PMID:21104147; (TS23, RNA in situ) PMID:16602821; 2 more
- Gtf2e1: (TS22, RNA in situ) PMID:14681479
- Eef1b2: (TS28, RNA in situ) PMID:16602821; (TS23, RNA in situ) PMID:16602821
- Ca14: (TS22, RNA in situ) PMID:14681479
- Pts: (TS23, RNA in situ) PMID:16602821; (TS22, RNA in situ) PMID:14681479; 2 more
- Fgf2: (TS21, northern) PMID:11573950; (TS21, northern) PMID:2318343; 2 more
- Efcab14 (EF-hand calcium binding domain 14): (TS28, knock-in reporter) PMID:24194600
- Cdk4: (TS22, RNA in situ) PMID:14681479; (TS28, RNA in situ) PMID:16602821; 1 more
- Fam151b (family with sequence similarity 151, member B): (TS28, knock-in reporter) PMID:24194600
- Abcg4: (TS23, RNA in situ) PMID:21267068; (TS22, RNA in situ) PMID:14681479
- Mthfd2l: (TS28, knock-in reporter) PMID:24194600; (TS20, RNA in situ) PMID:24733394
- Syngr3: (TS20, RNA in situ) PMID:15939374; (TS28, RNA in situ) PMID:16602821; 2 more
- Ccnd3: (TS28, RNA in situ) PMID:16602821; (TS23, RNA in situ) PMID:16602821
- Cln6: (TS28, RNA in situ) PMID:16602821; (TS23, RNA in situ) PMID:16602821
- Ddx5: (TS22, RNA in situ) PMID:14681479
- Neurl1a: (TS21, RNA in situ) PMID:11997106
- Pou3f3: (TS22, RNA in situ) PMID:14681479; (TS21, RNA in situ) PMID:15618518; 1 more
- Fdxacb1: (TS28, knock-in reporter) PMID:24194600
- Spp1: (TS28, RT-PCR) PMID:11005868; (TS28, knock-in reporter) PMID:24194600; 1 more
- Cd55: (TS28, RT-PCR); (TS28, knock-in reporter) PMID:24194600
- Gstz1: (TS22, RNA in situ) PMID:14681479
- Elmod2: (TS28, knock-in reporter) PMID:24194600
- Abi2: (TS20, RNA in situ) PMID:10995551
- Snrnp200: (TS21, RNA in situ) PMID:16033648; (TS27, RNA in situ) PMID:16033648; 1 more
- Rsad1: (TS28, knock-in reporter) PMID:24194600
- Igf2bp3: (TS21, RNA in situ) PMID:16033648; (TS27, RNA in situ) PMID:16033648
- Bmp15: (TS23, RNA in situ) PMID:16602821; (TS28, RNA in situ) PMID:16602821
- Nnat (neuronatin): (TS21, RNA in situ) PMID:7556909; (TS28, RNA in situ) PMID:16602821; 3 more
- Men1: (TS25, RNA in situ) PMID:9824159; (TS20, RNA in situ) PMID:10341092
- Echdc2: (TS22, RNA in situ) PMID:14681479
- Ablim3 (actin binding LIM protein family, member 3): (TS23, RNA in situ) PMID:21267068
- Tnf: (TS28, RT-PCR); (TS28, RT-PCR) PMID:11005868
- Tfpi: (TS23, RNA in situ) PMID:16602821; (TS28, RNA in situ) PMID:16602821
- Cbln2: (TS23, RNA in situ) PMID:16602821; (TS28, RNA in situ) PMID:16602821
- Idh3a: (TS22, RNA in situ) PMID:14681479; (TS22, RNA in situ) PMID:17626619
- Shroom1: (TS22, RNA in situ) PMID:14681479
- Ddah1: (TS22, RNA in situ) PMID:14681479
- Fyn: (TS20, RNA in situ) PMID:8058305; (TS22, RNA in situ) PMID:14681479; 1 more
- Ranbp1: (TS28, RT-PCR) PMID:14614146
- Grik1: (TS22, RNA in situ) PMID:14681479; (TS28, knock-in reporter) PMID:24194600; 4 more
- Nphp1: (TS28, knock-in reporter) PMID:24194600
- Taf10: (TS20, RNA in situ) PMID:12773572
- Mfsd11: (TS28, RT-PCR) PMID:27272503
- Cds1: (TS28, RNA in situ) PMID:16023307; (TS22, RNA in situ) PMID:14681479
- Lrrtm4: (TS28, RT-PCR) PMID:26776509
- Slc1a1: (TS28, RNA in situ) PMID:16602821; (TS23, RNA in situ) PMID:21267068; 4 more
- Itgb4: (TS28, RT-PCR)
- Comt: (TS28, knock-in reporter) PMID:24194600; (TS28, RNA in situ) PMID:16602821; 3 more
- Dnmt3a: (TS23, RNA in situ) PMID:16602821; (TS28, RNA in situ) PMID:16602821
- Arl4a: (TS24, RNA in situ) PMID:10980193; (TS22, immunohistochemistry) PMID:10980193
- Mdga1 (MAM domain containing glycosylphosphatidylinositol anchor 1): (TS23, RNA in situ) PMID:25826454
- Tnfrsf1a: (TS28, knock-in reporter) PMID:24194600
- Cdc42: (TS28, knock-in reporter) PMID:24194600; (TS28, RT-PCR); 2 more
- Srd5a3: (TS28, knock-in reporter) PMID:24194600
- Rhebl1: (TS23, RNA in situ) PMID:21267068
- Cpsf7: (TS27, RNA in situ) PMID:16033648; (TS21, RNA in situ) PMID:16033648
- Hoxa11: (TS21, knock-in reporter) PMID:18942146; (TS20, knock-in reporter) PMID:18942146; 2 more
- Amz2: (TS23, RNA in situ) PMID:21267068
- Arl6ip1: (TS23, RNA in situ) PMID:16602821; (TS28, RNA in situ) PMID:16602821
- Rbm12b1: (TS21, RNA in situ) PMID:16033648
- Agbl1: (TS23, RNA in situ) PMID:16602821; (TS28, RNA in situ) PMID:16602821
- Nfatc2: (TS23, RNA in situ) PMID:21267068
- Trpv1: (TS28, western) PMID:16142452; (TS23, RNA in situ) PMID:16602821; 1 more
- Atp5f1c: (TS22, RNA in situ) PMID:14681479
- Rptor: (TS28, knock-in reporter) PMID:24194600; (TS28, RNA in situ) PMID:16602821; 1 more
- 5830431N17Rik: (TS20, RNA in situ) PMID:19243017
- Atp6v1g1: (TS22, RNA in situ) PMID:14681479
- Bicc1: (TS21, RNA in situ) PMID:16033648; (TS23, RNA in situ) PMID:16602821; 2 more
- Tmco5a: (TS28, knock-in reporter) PMID:24194600
- Faap100 (Fanconi anemia core complex associated protein 100): (TS23, RNA in situ) PMID:21267068
- Pcdh15: (TS22, RNA in situ) PMID:11429292
- Insm1: (TS20, RNA in situ) PMID:18205207
- Sh3rf1: (TS21, RNA in situ) PMID:15618518
- Hsd11b1: (TS22, RNA in situ) PMID:14681479
- Usp14: (TS23, RNA in situ) PMID:16602821; (TS28, RNA in situ) PMID:16602821; 1 more
- Plod1: (TS22, RNA in situ) PMID:14681479
- Plxna2: (TS22, RNA in situ) PMID:15661641; (TS21, RNA in situ) PMID:10520994; 4 more
- Mmp16: (TS28, RT-PCR); (TS28, knock-in reporter) PMID:24194600
- Pla2g4c: (TS23, RNA in situ) PMID:16602821; (TS28, RNA in situ) PMID:16602821
- Nrcam: (TS23, RNA in situ) PMID:25826454; (TS22, RNA in situ) PMID:14681479
- Xpo1: (TS22, RNA in situ) PMID:14681479
- Gpr151: (TS28, RT-PCR)
- Cntn5 (contactin 5): (TS23, RNA in situ) PMID:25826454
- Tor1a: (TS28, western) PMID:20015956; (TS28, western) PMID:16364897; 5 more
- Rnf31: (TS28, knock-in reporter) PMID:24194600
- Ackr2: (TS28, RNA in situ) PMID:16602821; (TS23, RNA in situ) PMID:16602821
- Plcxd2: (TS23, RNA in situ) PMID:16602821; (TS22, RNA in situ) PMID:14681479; 1 more
- Aff3: (TS23, RNA in situ) PMID:16602821; (TS28, RNA in situ) PMID:16602821; 1 more
- Sfrp2: (TS22, RNA in situ) PMID:9739103; (TS22, RNA in situ) PMID:9853965; 4 more
- Rnf41: (TS21, RNA in situ) PMID:15618518
- Fgf5: (TS22, RNA in situ) PMID:14681479; (TS21, northern) PMID:2318343
- Coro1a (coronin, actin binding protein 1A): (TS28, knock-in reporter) PMID:24194600
- Col1a2: (TS28, knock-in reporter) PMID:24194600
- Dab2: (TS23, RNA in situ) PMID:16602821; (TS28, RNA in situ) PMID:16602821
- Coq8b: (TS28, knock-in reporter) PMID:24194600
- Dnaaf2: (TS28, knock-in reporter) PMID:24194600
- Xrcc5: (TS26, immunohistochemistry) PMID:14576192
- F8: (TS28, RT-PCR)
- Csl: (TS22, RNA in situ) PMID:17626619; (TS22, RNA in situ) PMID:14681479
- Braf: (TS26, RNA in situ) PMID:28973166; (TS28, RT-PCR); 1 more
- Dhx9: (TS21, RNA in situ) PMID:16033648; (TS27, RNA in situ) PMID:16033648; 1 more
- Ldb2: (TS23, RNA in situ) PMID:10431247
- N4bp3: (TS28, knock-in reporter) PMID:24194600
- Mapkap1: (TS28, knock-in reporter) PMID:24194600
- Rft1: (TS28, knock-in reporter) PMID:24194600
- Gsta2 (glutathione S-transferase, alpha 2 (Yc2)): (TS22, RNA in situ) PMID:14681479
- Ogfod3: (TS28, knock-in reporter) PMID:24194600
- Stambp: (TS28, knock-in reporter) PMID:24194600
- Sfrp4: (TS22, RNA in situ) PMID:14681479; (TS23, RNA in situ) PMID:21267068
- Cdkn2a (cyclin dependent kinase inhibitor 2A): (TS23, RNA in situ) PMID:16602821; (TS28, RNA in situ) PMID:16602821; 1 more
- Rfxank: (TS28, RNA in situ) PMID:16602821; (TS23, RNA in situ) PMID:16602821
- D430041D05Rik: (TS25, RNA in situ) PMID:10568747; (TS24, RNA in situ) PMID:10568747
- Aco1 (aconitase 1): (TS22, RNA in situ) PMID:14681479; (TS22, RNA in situ) PMID:17626619; 1 more
- Uchl1: (TS20, RNA in situ) PMID:7600671; (TS28, RNA in situ) PMID:16602821; 7 more
- Hagh: (TS22, RNA in situ) PMID:14681479
- Azi2: (TS23, RNA in situ) PMID:16602821; (TS28, RNA in situ) PMID:16602821
- Pcdhb7: (TS24, RT-PCR) PMID:18279309; (TS28, RT-PCR) PMID:18279309; 4 more
- Brpf3: (TS28, knock-in reporter) PMID:26677226; (TS28, RT-PCR) PMID:26677226; 1 more
- Zfp106: (TS28, RT-PCR) PMID:26604141; (TS28, northern) PMID:26604141; 2 more
- Sox6: (TS28, RT-PCR); (TS27, immunohistochemistry) PMID:37371026; 4 more
- Tcaim: (TS28, knock-in reporter) PMID:24194600
- Tle1: (TS22, immunohistochemistry) PMID:9572356; (TS22, RNA in situ) PMID:14681479
- Taldo1: (TS22, RNA in situ) PMID:14681479
- Lamc3: (TS28, RNA in situ) PMID:16602821; (TS23, RNA in situ) PMID:16602821
- Trib1: (TS23, RNA in situ) PMID:16602821; (TS28, RNA in situ) PMID:16602821
- Atp5pd: (TS22, RNA in situ) PMID:14681479
- Zfyve19 (zinc finger, FYVE domain containing 19): (TS28, RNA in situ) PMID:16602821; (TS23, RNA in situ) PMID:16602821
- Ppih: (TS23, RNA in situ) PMID:16602821; (TS28, RNA in situ) PMID:16602821
- Nap1l5: (TS23, RNA in situ) PMID:21267068
- Rtl1: (TS22, RT-PCR) PMID:33484574; (TS20, RT-PCR) PMID:33484574; 6 more
- Arf2: (TS28, knock-in reporter) PMID:24194600; (TS23, RNA in situ) PMID:21267068
- Nfib: (TS21, RNA in situ) PMID:15618518; (TS27, RNA in situ) PMID:15618518; 2 more
- Cfap90: (TS23, RNA in situ) PMID:21267068
- Smarcd3: (TS21, RNA in situ) PMID:15618518; (TS21, RNA in situ) PMID:14701856
- Ctsc: (TS28, RT-PCR); (TS23, RNA in situ) PMID:16602821; 1 more
- Slc25a1 (solute carrier family 25 (mitochondrial carrier, citrate transporter), member 1): (TS28, RT-PCR) PMID:14614146
- Matr3: (TS23, immunohistochemistry) PMID:36877136
- Fzd1: (TS28, knock-in reporter); (TS22, RNA in situ) PMID:14681479; 2 more
- Itsn2: (TS23, RNA in situ) PMID:16602821; (TS28, RNA in situ) PMID:16602821
- Lancl1: (TS22, RNA in situ) PMID:14681479
- Ipp: (TS28, knock-in reporter) PMID:24194600
- Ikzf3: (TS28, knock-in reporter) PMID:24194600
- Tlr2: (TS28, RNA in situ) PMID:16602821; (TS23, RNA in situ) PMID:16602821
- Mansc1: (TS22, RNA in situ) PMID:14681479
- Get3: (TS23, RNA in situ) PMID:21267068
- Kcnj14: (TS28, knock-in reporter) PMID:24194600
- Atp13a2: (TS28, knock-in reporter) PMID:24194600
- Cacna1c: (TS28, knock-in reporter); (TS28, RT-PCR)
- BC031181: (TS23, RNA in situ) PMID:16602821; (TS28, RNA in situ) PMID:16602821
- Raf1: (TS28, northern) PMID:1690378
- Epha3: (TS22, RNA in situ) PMID:14681479; (TS28, RNA in situ) PMID:16602821; 1 more
- Sik1: (TS28, knock-in reporter) PMID:24194600; (TS22, RNA in situ) PMID:14681479
- Mapk10: (TS28, RNA in situ) PMID:8717339; (TS28, RNA in situ) PMID:16602821; 2 more
- Hnrnpab (heterogeneous nuclear ribonucleoprotein A/B): (TS27, RNA in situ) PMID:16033648; (TS23, RNA in situ) PMID:16602821; 2 more
- Tppp: (TS23, RNA in situ) PMID:21267068; (TS28, knock-in reporter) PMID:24194600
- Lmnb1 (lamin B1): (TS28, RT-PCR)
- Tle3: (TS22, RNA in situ) PMID:14681479; (TS20, RNA in situ) PMID:8989517
- Camk1: (TS23, RNA in situ) PMID:16602821; (TS28, knock-in reporter) PMID:24194600; 2 more
- Nudt14: (TS28, knock-in reporter) PMID:24194600
- Gstm5: (TS22, RNA in situ) PMID:14681479; (TS23, RNA in situ) PMID:21267068
- Prkag2: (TS22, RNA in situ) PMID:14681479; (TS28, immunohistochemistry) PMID:10098881
- Nr0b1: (TS28, RT-PCR) PMID:8756567; (TS27, RNA in situ) PMID:15618518
- Zzef1 (zinc finger, ZZ-type with EF hand domain 1): (TS28, knock-in reporter) PMID:24194600
- Rufy3: (TS23, RNA in situ) PMID:16602821; (TS20, RNA in situ) PMID:15939374; 2 more
- Chrna7 (cholinergic receptor, nicotinic, alpha polypeptide 7): (TS28, RNA in situ) PMID:16602821; (TS28, knock-in reporter) PMID:24194600; 1 more
- Mapk15: (TS28, knock-in reporter) PMID:24194600
- Zfp334: (TS28, knock-in reporter) PMID:24194600
- Cpsf4l: (TS23, RNA in situ) PMID:16602821; (TS28, RNA in situ) PMID:16602821
- Mprip: (TS23, RNA in situ) PMID:21267068
- Nfkbia: (TS27, RT-PCR) PMID:27381259
- Cirbp (cold inducible RNA binding protein): (TS27, RNA in situ) PMID:16033648; (TS21, RNA in situ) PMID:16033648
- Rlim: (TS23, RNA in situ) PMID:10431247
- Herpud2: (TS28, knock-in reporter) PMID:24194600
- Gpr88: (TS22, RNA in situ) PMID:14681479
- Dact1: (TS22, RNA in situ) PMID:16881060; (TS23, RNA in situ) PMID:21267068
- Pax6: (TS20, RNA in situ) PMID:8756299; (TS20, RNA in situ) PMID:7720556; 12 more
- Plcg2: (TS22, RNA in situ) PMID:14681479
- Cib1: (TS28, knock-in reporter) PMID:24194600
- Pdlim5: (TS23, immunohistochemistry) PMID:16549780
- Ccr7: (TS28, RNA in situ) PMID:16602821; (TS23, RNA in situ) PMID:16602821
- Ikzf4: (TS28, RNA in situ) PMID:16602821; (TS22, RNA in situ) PMID:10218586; 3 more
- Pigq: (TS22, RNA in situ) PMID:14681479; (TS28, knock-in reporter) PMID:24194600
- Lrrc4b (leucine rich repeat containing 4B): (TS23, RNA in situ) PMID:25826454
- Bcan: (TS22, RNA in situ) PMID:17953485; (TS22, RNA in situ) PMID:14681479
- Nrip1: (TS28, RNA in situ) PMID:16602821; (TS22, RNA in situ) PMID:14681479; 1 more
- Pappa: (TS28, RT-PCR) PMID:21586553
- Tle2: (TS22, RNA in situ) PMID:14681479
- Wapl: (TS22, RNA in situ) PMID:14681479
- Sike1: (TS23, RNA in situ) PMID:21267068
- Mtss1: (TS20, RNA in situ) PMID:21406566; (TS20, RNA in situ) PMID:18413296
- Dad1: (TS28, RT-PCR); (TS22, RNA in situ) PMID:14681479
- Rab40c: (TS28, knock-in reporter) PMID:24194600
- Or52e19b: (TS20, immunohistochemistry) PMID:26116001; (TS24, immunohistochemistry) PMID:26116001
- Ralgapb: (TS23, RNA in situ) PMID:16602821; (TS28, RNA in situ) PMID:16602821
- Gars1: (TS22, RNA in situ) PMID:14681479
- Gli2: (TS28, RNA in situ) PMID:16602821; (TS23, RNA in situ) PMID:16602821
- Kif3c: (TS23, RNA in situ) PMID:21267068; (TS28, knock-in reporter) PMID:24194600
- Zeb2: (TS28, RT-PCR) PMID:11448942; (TS22, RNA in situ) PMID:14681479; 3 more
- Ece2: (TS21, RNA in situ) PMID:10811845; (TS23, RNA in situ) PMID:21267068
- Snx15: (TS28, knock-in reporter) PMID:24194600
- Ephb4: (TS28, RT-PCR)
- Inpp1: (TS22, RNA in situ) PMID:14681479
- Trappc4: (TS23, RNA in situ) PMID:21267068
- Bsg: (TS28, northern) PMID:9572580; (TS21, RNA in situ) PMID:9639355; 2 more
- Nr2f1: (TS21, RNA in situ) PMID:15618518; (TS27, RNA in situ) PMID:15618518; 9 more
- Supt16: (TS22, RNA in situ) PMID:14681479
- Aptx: (TS28, knock-in reporter) PMID:24194600
- Cryaa: (TS22, RNA in situ) PMID:12466854
- Jtb: (TS28, knock-in reporter) PMID:24194600
- Sfrp1: (TS23, RNA in situ) PMID:16602821; (TS23, RNA in situ) PMID:21267068; 2 more
- Dhdh: (TS22, RNA in situ) PMID:14681479
- Tbk1: (TS22, RNA in situ) PMID:14681479
- Prdx3 (peroxiredoxin 3): (TS26, immunohistochemistry) PMID:25975898; (TS20, immunohistochemistry) PMID:25975898; 5 more
- Kcnj2: (TS28, RT-PCR)
- Acss1: (TS22, RNA in situ) PMID:14681479
- Crb1: (TS22, RNA in situ) PMID:14681479
- Kitl: (TS25, RNA in situ) PMID:1714375; (TS21, RNA in situ) PMID:1714375; 1 more
- Map3k14: (TS22, RNA in situ) PMID:14681479
- Tmem151b: (TS28, knock-in reporter) PMID:24194600
- Tox4: (TS28, knock-in reporter) PMID:24194600
- Hopx: (TS20, RNA in situ) PMID:12297045; (TS20, RNA in situ) PMID:12297046; 4 more
- Hpse2: (TS25, RT-PCR) PMID:25145936; (TS22, RT-PCR) PMID:25145936
- Ctdspl: (TS28, knock-in reporter) PMID:24194600
- Nub1: (TS28, knock-in reporter) PMID:24194600
- Rhpn1: (TS28, knock-in reporter) PMID:24194600
- Ccn5: (TS24, immunohistochemistry) PMID:18481203
- Krt2: (TS23, RNA in situ) PMID:21267068
- Srms: (TS28, RT-PCR)
- Unc13a: (TS23, RNA in situ) PMID:21267068
- Fcamr: (TS28, immunohistochemistry) PMID:29507409
- Zmym3: (TS23, RNA in situ) PMID:21267068
- Elmo3 (engulfment and cell motility 3): (TS28, RNA in situ) PMID:16602821; (TS23, RNA in situ) PMID:16602821
- Mims2: (TS28, knock-in reporter) PMID:24194600
- Rnf10: (TS28, knock-in reporter) PMID:24194600
- Acsl1: (TS22, RNA in situ) PMID:14681479
- Glo1: (TS28, RNA in situ) PMID:16602821; (TS23, RNA in situ) PMID:16602821
- Lamb1: (TS20, northern) PMID:8359228; (TS20, RNA in situ) PMID:19243017
- Rorc: (TS21, RNA in situ) PMID:15618518
- Slc25a14 (solute carrier family 25 (mitochondrial carrier, brain), member 14): (TS23, RNA in situ) PMID:21267068
- Ada: (TS28, RT-PCR)
- Dcx: (TS23, RNA in situ) PMID:21267068; (TS23, RNA in situ) PMID:16602821; 16 more
- Dync1i2: (TS21, RNA in situ) PMID:10049579; (TS25, RT-PCR) PMID:20657784; 1 more
- Bbs1: (TS28, RNA in situ) PMID:16602821; (TS23, RNA in situ) PMID:16602821
- 4921533I20Rik: (TS21, RNA in situ) PMID:16033648
- Rpl5: (TS27, RNA in situ) PMID:16033648; (TS21, RNA in situ) PMID:16033648
- Spata6: (TS28, knock-in reporter) PMID:24194600
- Kcnb2: (TS20, RNA in situ) PMID:20015959
- Dclk1: (TS22, immunohistochemistry) PMID:11124993; (TS28, RNA in situ) PMID:16602821; 3 more
- Kmt2a: (TS21, RNA in situ) PMID:15618518
- Mitf: (TS28, RT-PCR); (TS23, RNA in situ) PMID:21267068
- Mboat1: (TS26, RT-PCR) PMID:32266943
- Fzd10: (TS20, RNA in situ) PMID:19056517; (TS22, RNA in situ) PMID:14681479; 4 more
- Tgfa: (TS28, RT-PCR)
- Mthfd2: (TS28, knock-in reporter) PMID:24194600; (TS22, RNA in situ) PMID:14681479
- Adm: (TS23, immunohistochemistry) PMID:9724050; (TS22, immunohistochemistry) PMID:9724050; 3 more
- Rnpep: (TS21, RNA in situ) PMID:16033648
- Nedd4l: (TS23, RNA in situ) PMID:16602821; (TS23, RNA in situ) PMID:21267068; 3 more
- Rras2 (RAS oncogene related 2): (TS21, knock-in reporter) PMID:22535521
- Atrip: (TS28, knock-in reporter) PMID:24194600
- Mat2a: (TS28, knock-in reporter) PMID:24194600
- Cdh3: (TS23, RNA in situ) PMID:16602821; (TS28, RNA in situ) PMID:16602821; 1 more
- BB283400: (TS28, RT-PCR) PMID:28819115
- Etv4 (ets variant 4): (TS20, immunohistochemistry) PMID:27568519; (TS20, RNA in situ) PMID:12948444; 2 more
- Olfm2: (TS23, RNA in situ) PMID:21267068
- Mir92-2: (TS20, RNA in situ) PMID:30578296
- Inka2: (TS22, RNA in situ) PMID:26292052; (TS21, RNA in situ) PMID:26292052
- Rps4x (ribosomal protein S4, X-linked): (TS28, RT-PCR)
- Hmox1: (TS23, RNA in situ) PMID:21267068
- Atp9b: (TS25, RNA in situ) PMID:11015572
- Ctsk: (TS23, RNA in situ) PMID:16602821; (TS28, RNA in situ) PMID:16602821
- Mkln1: (TS22, RNA in situ) PMID:17049906; (TS20, RNA in situ) PMID:17049906
- Fkbp5: (TS28, RT-PCR)
- Rarb: (TS22, northern) PMID:8174226; (TS22, immunohistochemistry) PMID:8174226; 15 more
- Fkbp15 (FK506 binding protein 15): (TS26, RNA in situ) PMID:16756961; (TS23, RNA in situ) PMID:21267068
- Dus2: (TS27, RNA in situ) PMID:16033648; (TS21, RNA in situ) PMID:16033648
- Taf6: (TS28, knock-in reporter) PMID:24194600
- Spag9 (sperm associated antigen 9): (TS23, RNA in situ) PMID:16602821; (TS28, RNA in situ) PMID:16602821
- Pyroxd1 (pyridine nucleotide-disulphide oxidoreductase domain 1): (TS28, RNA in situ) PMID:16602821; (TS23, RNA in situ) PMID:16602821
- Sos1: (TS23, RNA in situ) PMID:16602821; (TS28, RNA in situ) PMID:16602821
- Prepl: (TS23, RNA in situ) PMID:21267068
- Pitpnc1: (TS23, RNA in situ) PMID:16602821; (TS28, RNA in situ) PMID:16602821
- Krtap11-1: (TS22, RNA in situ) PMID:12466854
- Ep400: (TS28, knock-in reporter) PMID:24194600
- Tubb3: (TS21, immunohistochemistry) PMID:9507120; (TS21, immunohistochemistry) PMID:40276653; 20 more
- Bdnf: (TS23, RNA in situ) PMID:16602821; (TS28, RNA in situ) PMID:16602821; 2 more
- Sez6l2: (TS20, RNA in situ) PMID:19242545
- Barx1: (TS27, RNA in situ) PMID:15618518
- Egfr: (TS24, western) PMID:20133770; (TS28, western) PMID:26115514; 10 more
- Bex1: (TS20, immunohistochemistry) PMID:26586200
- Ascc2: (TS28, knock-in reporter) PMID:24194600
- Sanbr: (TS23, RNA in situ) PMID:21267068
- Rrm1: (TS22, RNA in situ) PMID:14681479; (TS28, knock-in reporter) PMID:24194600; 1 more
- Rspo1: (TS28, northern) PMID:14732490; (TS23, RNA in situ) PMID:17035101; 3 more
- G3bp1: (TS21, RNA in situ) PMID:16033648; (TS22, RNA in situ) PMID:14681479
- Lhx4: (TS21, RNA in situ) PMID:15618518; (TS20, RNA in situ) PMID:7913017; 2 more
- Fzd2: (TS23, RNA in situ) PMID:21267068; (TS22, RNA in situ) PMID:17953485; 2 more
- Slc39a7 (solute carrier family 39 (zinc transporter), member 7): (TS28, knock-in reporter) PMID:24194600
- Itga7: (TS28, RT-PCR); (TS21, RNA in situ) PMID:9019241
- Uso1: (TS28, RNA in situ) PMID:16602821; (TS23, RNA in situ) PMID:16602821
- Syne1: (TS22, RNA in situ) PMID:14681479
- Alg11: (TS28, knock-in reporter) PMID:24194600
- Morc2a: (TS25, RT-PCR) PMID:30624633; (TS28, RT-PCR) PMID:30624633
- Nol4l: (TS28, knock-in reporter) PMID:24194600
- Stk38: (TS28, knock-in reporter) PMID:24194600
- Lrch2: (TS23, RNA in situ) PMID:21267068
- Casp3: (TS23, RNA in situ) PMID:16602821; (TS21, immunohistochemistry) PMID:32244588; 12 more
- Sod3: (TS20, RNA in situ) PMID:21156216
- Cap1: (TS23, RNA in situ) PMID:16602821; (TS28, RNA in situ) PMID:16602821
- Pabpc4: (TS27, RNA in situ) PMID:16033648; (TS21, RNA in situ) PMID:16033648
- Gstm4: (TS22, RNA in situ) PMID:14681479
- Sh3gl3: (TS20, RNA in situ) PMID:10816441
- Klf6: (TS27, RNA in situ) PMID:15618518; (TS21, RNA in situ) PMID:15618518; 1 more
- Dusp11: (TS23, RNA in situ) PMID:16602821; (TS28, RNA in situ) PMID:16602821
- Adamtsl2: (TS23, RNA in situ) PMID:21267068; (TS24, immunohistochemistry) PMID:17509843; 1 more
- Rbm34: (TS28, knock-in reporter) PMID:24194600
- Slc8a1: (TS22, knock-in reporter) PMID:11344090; (TS27, knock-in reporter) PMID:12502569; 5 more
- Stxbp1: (TS28, knock-in reporter) PMID:24194600
- Ptbp3: (TS21, RNA in situ) PMID:16033648
- Pbx2: (TS20, RNA in situ) PMID:18691704; (TS21, RNA in situ) PMID:15618518; 1 more
- Dlk1: (TS22, RNA in situ) PMID:14681479
- Mcfd2 (multiple coagulation factor deficiency 2): (TS28, RNA in situ) PMID:16602821; (TS23, RNA in situ) PMID:16602821
- Thbd: (TS28, knock-in reporter) PMID:24194600
- Rundc3a: (TS23, RNA in situ) PMID:21267068; (TS28, knock-in reporter) PMID:24194600
- Gucy1b1: (TS22, RNA in situ) PMID:14681479; (TS20, RT-PCR) PMID:17954614
- Ncoa1: (TS28, knock-in reporter) PMID:24194600
- Pnpla6: (TS21, RNA in situ) PMID:10640712
- Man1a2 (mannosidase, alpha, class 1A, member 2): (TS23, RNA in situ) PMID:16602821; (TS28, RNA in situ) PMID:16602821; 1 more
- Nfe2l1: (TS27, RNA in situ) PMID:15618518; (TS21, RT-PCR) PMID:11025215; 1 more
- Fcer1g: (TS28, RNA in situ) PMID:16602821; (TS23, RNA in situ) PMID:16602821
- Gsc2: (TS28, RNA in situ) PMID:16602821; (TS23, RNA in situ) PMID:16602821
- Csnk1a1: (TS23, RNA in situ) PMID:21267068
- Lrrtm1: (TS23, RNA in situ) PMID:16602821; (TS28, RNA in situ) PMID:16602821
- Itga2: (TS28, RT-PCR)
- Inhbb: (TS20, RNA in situ) PMID:7821227; (TS21, RNA in situ) PMID:7821227; 1 more
- Wnt4: (TS22, RNA in situ) PMID:14681479; (TS23, RNA in situ) PMID:21267068
- P3h2 (prolyl 3-hydroxylase 2): (TS21, RNA in situ) PMID:18798549
- Jmjd6: (TS23, RNA in situ) PMID:16602821; (TS24, RNA in situ) PMID:14645847; 2 more
- Nkx3-1: (TS21, RNA in situ) PMID:15618518
- Wdfy3: (TS23, RNA in situ) PMID:21267068
- Speg: (TS23, RNA in situ) PMID:25826454
- Drgx: (TS27, RNA in situ) PMID:15618518; (TS22, RT-PCR) PMID:24214975; 10 more
- Itgb8 (integrin beta 8): (TS28, knock-in reporter) PMID:24194600
- Tmem181a: (TS28, knock-in reporter) PMID:24194600
- Pias3: (TS21, RNA in situ) PMID:15618518
- Eif2b1: (TS23, RNA in situ) PMID:16602821; (TS28, RNA in situ) PMID:16602821
- Art1: (TS22, RNA in situ) PMID:14681479
- Impa1: (TS22, RNA in situ) PMID:14681479
- Cab39l: (TS23, RNA in situ) PMID:16602821; (TS28, knock-in reporter) PMID:24194600; 2 more
- Pxt1: (TS23, RNA in situ) PMID:21267068
- Vps26c: (TS22, RNA in situ) PMID:12466854; (TS22, RNA in situ) PMID:14681479
- Dhfr: (TS22, RNA in situ) PMID:14681479; (TS21, RNase protection) PMID:1989904
- Heyl (hairy/enhancer-of-split related with YRPW motif-like): (TS22, RNA in situ) PMID:11044625; (TS22, RNA in situ) PMID:19243017; 2 more
- Zic5: (TS21, RNA in situ) PMID:15618518; (TS27, RNA in situ) PMID:15618518
- Lin28b: (TS28, knock-in reporter) PMID:24194600
- Elfn2: (TS23, RNA in situ) PMID:21267068; (TS28, knock-in reporter) PMID:24194600
- Dazap1 (DAZ associated protein 1): (TS21, RNA in situ) PMID:16033648; (TS27, RNA in situ) PMID:16033648; 1 more
- Cars1 (cysteinyl-tRNA synthetase 1): (TS22, RNA in situ) PMID:14681479
- Slc13a1: (TS22, RNA in situ) PMID:14681479
- Bcor (BCL6 interacting corepressor): (TS21, RNA in situ) PMID:17344103
- Pear1: (TS20, RT-PCR) PMID:19915564
- Psat1: (TS22, RNA in situ) PMID:14681479
- Crtac1: (TS23, RNA in situ) PMID:21817055
- Bclaf3: (TS23, RNA in situ) PMID:16602821; (TS28, RNA in situ) PMID:16602821
- Wdr46: (TS28, RNA in situ) PMID:16602821; (TS23, RNA in situ) PMID:16602821
- Jph4 (junctophilin 4): (TS23, RNA in situ) PMID:21267068; (TS23, RNA in situ) PMID:14559359; 2 more
- Lynx1: (TS23, RNA in situ) PMID:16602821; (TS22, RNA in situ) PMID:14681479; 1 more
- Ddah2: (TS22, RNA in situ) PMID:14681479
- Ankhd1: (TS27, RNA in situ) PMID:16033648; (TS21, RNA in situ) PMID:16033648
- Mfng: (TS22, RNA in situ) PMID:14681479
- Rpp14: (TS22, RNA in situ) PMID:14681479
- Cacnb4: (TS25, RNA in situ) PMID:9530629; (TS22, RNA in situ) PMID:9530629
- Klf15: (TS28, knock-in reporter) PMID:19741146; (TS27, RNA in situ) PMID:19741146; 3 more
- Vat1l: (TS23, RNA in situ) PMID:16602821; (TS28, RNA in situ) PMID:16602821
- Mtus2: (TS20, RNA in situ) PMID:19806667; (TS23, RNA in situ) PMID:21267068
- Tmem252: (TS23, RNA in situ) PMID:21267068
- Iws1: (TS28, immunohistochemistry) PMID:30208029
- Tfeb: (TS27, RNA in situ) PMID:15618518; (TS21, RNA in situ) PMID:15618518; 1 more
